Organism: Homo sapiens
Source: Probes & Drugs

Targets (4):
- ACE (angiotensin I converting enzyme): biochemical pActivity 6.59
- ANPEP (alanyl aminopeptidase, membrane): biochemical pActivity 4.79
- ENPEP (glutamyl aminopeptidase): inhibitor; biochemical pActivity 9.06
- MME (membrane metalloendopeptidase): biochemical pActivity 6.66

Compound: PMID10602705C40
